Myhre syndrome ORPHA:2588
Homo sapiens, Enrichr library Orphanet Augmented 2021

Set type: genes associated with a disease
Resource: http://www.orphadata.org/

Genes (101):
- NSD3 (nuclear receptor binding SET domain protein 3)
- ZNF407 (zinc finger protein 407)
- ZKSCAN8 (zinc finger with KRAB and SCAN domains 8)
- HAPSTR1 (HUWE1 associated protein modifying stress responses)
- TUT4 (terminal uridylyl transferase 4)
- EPG5 (ectopic P-granules 5 autophagy tethering factor)
- POLI (DNA polymerase iota)
- ZMYM2 (zinc finger MYM-type containing 2)
- UBN2 (ubinuclein 2)
- SPG11 (SPG11 vesicle trafficking associated, spatacsin)
- ARID1B (AT-rich interaction domain 1B)
- ATF2 (activating transcription factor 2)
- MON2 (MON2 regulator of endosome-to-Golgi trafficking)
- PTAR1 (protein prenyltransferase alpha subunit repeat containing 1)
- ATM (ATM serine/threonine kinase)
- ATF7IP (activating transcription factor 7 interacting protein)
- PHF3 (PHD finger protein 3)
- CREB1 (cAMP responsive element binding protein 1)
- SETD2 (SET domain containing 2, histone lysine methyltransferase)
- SCAF8 (SR-related CTD associated factor 8)
- SMAD4 (SMAD family member 4)
- MYSM1 (Myb like, SWIRM and MPN domains 1)
- JMJD1C (jumonji domain containing 1C)
- TOP2B (DNA topoisomerase II beta)
- NHLRC2 (NHL repeat containing 2)
- TNKS2 (tankyrase 2)
- VPS13C (vacuolar protein sorting 13 homolog C)
- RFX3 (regulatory factor X3)
- SMAD2 (SMAD family member 2)
- WDR7 (WD repeat domain 7)
- MGA (MAX dimerization protein MGA)
- TCF12 (transcription factor 12)
- NCOA2 (nuclear receptor coactivator 2)
- DICER1 (dicer 1, ribonuclease III)
- ELF2 (E74 like ETS transcription factor 2)
- SENP6 (SUMO specific peptidase 6)
- ZNF43 (zinc finger protein 43)
- TRAPPC8 (trafficking protein particle complex subunit 8)
- TCF4 (transcription factor 4)
- BRAF (B-Raf proto-oncogene, serine/threonine kinase)
- TNKS (tankyrase)
- ZFP14 (ZFP14 zinc finger protein)
- CCNT2 (cyclin T2)
- MIB1 (MIB E3 ubiquitin protein ligase 1)
- FEM1B (fem-1 homolog B)
- ZNF154 (zinc finger protein 154)
- ATG2B (autophagy related 2B)
- ZNF510 (zinc finger protein 510)
- MEX3C (mex-3 RNA binding family member C)
- PCNX1 (pecanex 1)
- ZIK1 (zinc finger protein interacting with K protein 1)
- FOXN3 (forkhead box N3)
- TTBK2 (tau tubulin kinase 2)
- LTN1 (listerin E3 ubiquitin protein ligase 1)
- DOP1A (DOP1 leucine zipper like protein A)
- DDX17 (DEAD-box helicase 17)
- PCM1 (pericentriolar material 1)
- PIK3C3 (phosphatidylinositol 3-kinase catalytic subunit type 3)
- TTC21B (tetratricopeptide repeat domain 21B)
- KANSL1L (KAT8 regulatory NSL complex subunit 1 like)
- DYRK1A (dual specificity tyrosine phosphorylation regulated kinase 1A)
- RAB11FIP2 (RAB11 family interacting protein 2)
- ZNF254 (zinc finger protein 254)
- ZNF189 (zinc finger protein 189)
- ZDHHC17 (zDHHC palmitoyltransferase 17)
- KLHL24 (kelch like family member 24)
- LRIG2 (leucine rich repeats and immunoglobulin like domains 2)
- MKLN1 (muskelin 1)
- BIRC6 (baculoviral IAP repeat containing 6)
- LATS1 (large tumor suppressor kinase 1)
- USP34 (ubiquitin specific peptidase 34)
- ZNF660 (zinc finger protein 660)
- OGA (O-GlcNAcase)
- UBE3A (ubiquitin protein ligase E3A)
- PIK3CA (phosphatidylinositol-4,5-bisphosphate 3-kinase catalytic subunit alpha)
- ZBTB37 (zinc finger and BTB domain containing 37)
- ZNF264 (zinc finger protein 264)
- PBRM1 (polybromo 1)
- ZFX (zinc finger protein X-linked)
- RELCH (RAB11 binding and LisH domain, coiled-coil and HEAT repeat containing)
- MED23 (mediator complex subunit 23)
- SHPRH (SNF2 histone linker PHD RING helicase)
- ANGEL2 (angel homolog 2)
- BRWD1 (bromodomain and WD repeat domain containing 1)
- ZBTB44 (zinc finger and BTB domain containing 44)
- ZNF417 (zinc finger protein 417)
- ZNF91 (zinc finger protein 91)
- ZNF292 (zinc finger protein 292)
- SOS2 (SOS Ras/Rho guanine nucleotide exchange factor 2)
- DMXL1 (Dmx like 1)
- PIAS2 (protein inhibitor of activated STAT 2)
- BLTP1 (bridge-like lipid transfer protein family member 1)
- ZNF776 (zinc finger protein 776)
- PIKFYVE (phosphoinositide kinase, FYVE-type zinc finger containing)
- UBR1 (ubiquitin protein ligase E3 component n-recognin 1)
- HERC1 (HECT and RLD domain containing E3 ubiquitin protein ligase family member 1)
- ZYG11B (zyg-11 family member B, cell cycle regulator)
- CASD1 (CAS1 domain sialic acid O acetyltransferase 1)
- SF3B1 (splicing factor 3b subunit 1)
- ZSCAN30 (zinc finger and SCAN domain containing 30)
- DMTF1 (cyclin D binding myb like transcription factor 1)
